Organism: Bos taurus
Source: Gene Ontology annotations
Aspect: biological process
Evidence codes: IBA biological aspect of ancestor; IEA electronic annotation; ISS sequence or structural similarity

Genes annotated directly (1):
- SNX4 (sorting nexin 4): involved in, ISS; IBA

Genes annotated directly: involved in, IEA (12):
TRIM32 RAB3GAP2 ATG2A CHEK2 WDR45 PIP4K2B RAB3GAP1 PIP4K2C ELAPOR1 LRSAM1 SNX7 PIP4K2A

GO term: positive regulation of autophagosome assembly
Any process that activates or increases the frequency, rate or extent of autophagic vacuole assembly.
Identifier: GO:2000786
Synonyms: positive regulation of autophagic vacuole assembly; positive regulation of autophagosome biosynthesis; positive regulation of autophagosome formation
Parent terms: is a positive regulation of macroautophagy; is a positive regulation of vacuole organization; is a positive regulation of organelle assembly; is a regulation of autophagosome assembly
Regulates: positively regulates autophagosome assembly
